Sciurus vulgaris: curated Gene Ontology annotations
Source: UniProt-GOA
Evidence codes: ISS sequence or structural similarity

nitrite reductase activity (molecular function, GO:0098809)
- MB (Myoglobin): enables, ISS

oxygen carrier activity (molecular function, GO:0005344)
- MB: enables, ISS

peroxidase activity (molecular function, GO:0004601)
- MB: enables, ISS

proton-transporting ATP synthase complex (cellular component, GO:0045259)
- MT-ATP8 (ATP synthase protein 8): part of, ISS

sarcoplasm (cellular component, GO:0016528)
- MB: located in, ISS

removal of superoxide radicals (biological process, GO:0019430)
- MB: involved in, ISS
